Organism: Rattus norvegicus
Source: miEAA, NPInter mature

microRNAs (1):
- rno-miR-125a-5p

microRNA set: circEGFR
